GO term: single-stranded RNA binding
Species: Pseudomonas aeruginosa PAO1
Database: Gene Ontology annotations
Description: Binding to single-stranded RNA.
Identifier: GO:0003727
Synonyms: ssRNA binding
Parent terms: is a RNA binding
Child terms with annotated genes: RNA strand annealing activity (2); RNA strand-exchange activity (1)
Aspect: molecular function
Evidence codes: IBA biological aspect of ancestor; IEA electronic annotation

Genes annotated directly (3):
- PA5195 (heat shock protein): enables, IEA
- PA3961 (ATP-dependent helicase): enables, IBA
- PA3849 (nucleoid-associated protein NdpA): enables, IBA

Further genes annotated to more specific terms (2):
PA2582, PA2840
